ZNF608 (zinc finger protein 608)
Homo sapiens, ChEA3 tissue library, hematopoietic

Content: genes co-expressed with the factor in samples of this tissue

Co-expressed genes (300):
PAX5, LEF1, MME, LRRC14B, TCL1A, AP000949.1, AEBP1, NIBAN3, RP11-376N17.4, RP4-581F12.1, RCSD1, RPS2P41, CD19, COX8C, BACH2, TTC7A, RP11-815J4.6, TCF3, TCL1B, PIK3C2B, AC131097.4, RP11-491H9.3, RP11-472F14.4, BCL7A, HIP1R,
RP11-540B6.2, MYO18A, RP11-216L13.16, CD22, TGFB3, ZNF618, PITPNM2, DDX55P1, IKZF1, KREMEN2, OR5P2, MSGN1, SYVN1, OR5E1P, CD72, EPHA7, CD79A, ZNF423, HNRNPA1L2, OR5P4P, DIPK1C, IGHM, AHDC1, AL135791.1, IGHVII-65-1,
IGBP1P5, PRKCG, TRAJ1, RP11-101P17.15, RP11-417P24.1, VSIG10L, JKAMPP1, SUMO2P10, ZNF564, DGKD, GSAP, SUMO2P1, CTC-436K13.4, BCR, SEMA6C, ATP2A3, OR6T1, ASH2LP1, RP11-44F14.4, SEPTIN9, GLDC, FOXL1, NKX6-3, INTS1, PAOX,
DTX1, SBF1, RPSAP21, IGHV7-81, CIITA, ESRRAP2, LOC440461, DPEP1, RP5-1174J21.2, IGHVII-78-1, TRAJ5, SLC44A3, PLEKHA2, UHRF1, TRAJ21, PLXNB1, TRAJ29, FAM53B, TRAJ2, TRAJ17, BLACE, MYO18B, RP11-95J11.1, RP1-228P16.7, CYMP,
SLC12A7, RASAL1, TRAJ24, FBXO41, TRAJ7, TRAJ14, H2AZP3, DNAL4, ARHGEF18, FOXO6, ZBTB6, TRAJ48, LCN8, RASGRP2, LAMA5, AUTS2, ZHX2, AC096921.2, TRAJ26, AC072052.7, OR5P3, OR5P1P, AC104650.1, TRAJ18, ITIH3,
MAPKBP1, PIK3CD, SLC35E2B, SPPL2B, RP11-457D20.2, FSCN2, SPTBN1, NTN3, TRABD, PRDM2, GRAMD4, OFD1P4Y, ZNF322, ASB13, OR10AB1P, NUMA1, CXCR4, TRAJ4, ATG4A, TDRD3, MPRIP, GCSAM, CLIP3, KLHL14, VPREB3,
PCNX3, RP11-100G15.12, TRAJ3, MLXIP, TRAJ13, CDC42BPG, RASD1, SLC37A3, AP000580.1, ZMIZ1, FCRL1, SKOR1, RP11-15B24.3, GRAPL, VANGL2, TIGD7, RAPGEF5, MYO3A, IGHV8-51-1, ELFN2, IKZF2, NBEAP3, RP11-173M1.5, GCNT1, CCNG2,
PBXIP1, LRRC26, IGKV2OR2-10, LTB, SLC25A39P2, IGHJ3P, TNK2, TP53I13, IQCK, CDH24, ZNF827, SLF2, PTMA, TRAJ19, CD81, PRM3, TRAJ51, RP11-12J10.3, WIPF1, GRAP, LSM12P1, ABCA7, GRID2IP, OXGR1, NEIL1,
BAHCC1, CICP22, IGLL1, N4BP3, KCNA5, CPEB3, CYCSP19, PFKL, ACTN4P1, TRDV2, AGER, TRAJ39, LGR5, CRAMP1, TBC1D10C, AFF3, CALML6, SRRM2, SYNE3, OVCH2, CEL, SMG1, ZKSCAN1, RP11-395G17.1, UTS2R,
SUDS3, CCDC187, ICOSLG, PPP1R18, CD74, GHC-210E9.2, PANK3, CYCSP20, TRAJ30, RP11-460N20.3, SLC25A47P1, GLULP5, RP11-15H20.8, LDLRAD4, STIM2, RAG1, SLC7A3, KAT8, ANKRD17, GAS2L2, ENKUR, AK3P3, DBN1, KMT2D, DRC11,
RCAN1, RP11-392O18.2, RAB3GAP1, SMARCA4, PHF12, SUN2, MTNAP1, SLC44A2, SIT1, ZCCHC7, MAP2K4P1, HNRNPA0, RERE, CYFIP2, PHLDB2, DBH, DCHS1, IKZF3, NOP53, MARCKSL1, RP11-40A7.2, MRPL20P1, MEF2A, DISP3, ADAM23,
TLE5, NETO1, SLC2A3, DIP2A, POU2AF1, IQSEC1, UBE2Q2P12, PLCG1, H1-9P, TRAJ10, ZFP36L1, TIGD4, SETD1B, CLEC14A, CYTH3, ACSS1, CHST15, SEPTIN6, NFATC4, DOK3, PTRH2, RCBTB1, ISY1-RAB43, JUP, MSI2
